Phenotype: tongue hypoplasia
Species: Mus musculus
Database: Mouse Genome Informatics, Mammalian Phenotype annotations of single-gene genotypes
Description: decrease in the number of normal cells in normal arrangement in the tongue, typically resulting in decreased size
Identifier: MP:0009904
Synonyms: hypoplastic tongue
Parent terms: is a decreased tongue size

Genes whose perturbation gives this phenotype (8):
- Psph (phosphoserine phosphatase): Psph<tm1a(EUCOMM)Hmgu>/Psph<tm1a(EUCOMM)Hmgu>
- Morc2a (microrchidia 2A): Morc2a<em1(IMPC)Wtsi>/Morc2a<em1(IMPC)Wtsi>
- Hand2 (heart and neural crest derivatives expressed 2): Hand2<tm1Cse>/Hand2<tm1Dsr> PMID:19341725
- Crkl (Crk like proto-oncogene, adaptor protein): Crkl<snoopy>/Crkl<snoopy> PMID:25565927
- Gata3 (GATA binding protein 3): Gata3<tm1Gsv>/Gata3<tm1Gsv> PMID:34383890
- Dyrk2 (dual-specificity tyrosine phosphorylation regulated kinase 2): Dyrk2<tm1.1Kyos>/Dyrk2<tm1.1Kyos> PMID:32758357
- Hhat (hedgehog acyltransferase): Hhat<Tg(TFAP2A-cre)1Will>/Hhat<Tg(TFAP2A-cre)1Will> PMID:23055936
- Ednra (endothelin receptor type A): Ednra<tm1Ywa>/Ednra<tm1Ywa> PMID:9449664
